# ventricular septum development (GO:0003281)

Organism: Homo sapiens
Source: miEAA, GO Annotations indirect mature

microRNAs (292):
hsa-let-7a-5p, hsa-let-7b-5p, hsa-let-7c-5p, hsa-let-7d-3p, hsa-let-7d-5p, hsa-let-7e-5p, hsa-let-7f-5p, hsa-let-7g-5p, hsa-let-7i-5p, hsa-miR-1-3p, hsa-miR-103a-3p, hsa-miR-106a-3p, hsa-miR-107, hsa-miR-10b-3p, hsa-miR-10b-5p, hsa-miR-1180-3p, hsa-miR-1183, hsa-miR-1208, hsa-miR-122-5p, hsa-miR-1227-3p, hsa-miR-122b-3p, hsa-miR-1245b-3p, hsa-miR-1247-3p, hsa-miR-1250-3p, hsa-miR-1252-3p,
hsa-miR-1256, hsa-miR-125b-5p, hsa-miR-1262, hsa-miR-1272, hsa-miR-132-3p, hsa-miR-141-3p, hsa-miR-142-3p, hsa-miR-144-5p, hsa-miR-149-5p, hsa-miR-155-5p, hsa-miR-15a-5p, hsa-miR-15b-5p, hsa-miR-16-1-3p, hsa-miR-16-5p, hsa-miR-17-3p, hsa-miR-1827, hsa-miR-183-5p, hsa-miR-185-5p, hsa-miR-186-5p, hsa-miR-18a-5p, hsa-miR-191-5p, hsa-miR-192-5p, hsa-miR-195-5p, hsa-miR-199b-5p, hsa-miR-19a-5p,
hsa-miR-19b-1-5p, hsa-miR-19b-2-5p, hsa-miR-200a-3p, hsa-miR-200a-5p, hsa-miR-200b-3p, hsa-miR-200b-5p, hsa-miR-200c-3p, hsa-miR-202-3p, hsa-miR-203a-3p, hsa-miR-203b-3p, hsa-miR-2052, hsa-miR-206, hsa-miR-20b-3p, hsa-miR-21-3p, hsa-miR-21-5p, hsa-miR-210-3p, hsa-miR-215-5p, hsa-miR-219a-5p, hsa-miR-221-3p, hsa-miR-222-3p, hsa-miR-2276-3p, hsa-miR-23a-3p, hsa-miR-24-3p, hsa-miR-25-3p, hsa-miR-25-5p,
hsa-miR-26b-5p, hsa-miR-27a-3p, hsa-miR-296-3p, hsa-miR-29b-3p, hsa-miR-302c-5p, hsa-miR-3065-5p, hsa-miR-3074-3p, hsa-miR-30a-3p, hsa-miR-30a-5p, hsa-miR-30b-5p, hsa-miR-30c-5p, hsa-miR-30d-3p, hsa-miR-30e-3p, hsa-miR-3120-5p, hsa-miR-3122, hsa-miR-3143, hsa-miR-3148, hsa-miR-3154, hsa-miR-3170, hsa-miR-3178, hsa-miR-3184-5p, hsa-miR-32-5p, hsa-miR-320a-3p, hsa-miR-331-5p, hsa-miR-335-5p,
hsa-miR-338-3p, hsa-miR-338-5p, hsa-miR-33a-3p, hsa-miR-342-5p, hsa-miR-34a-5p, hsa-miR-34c-5p, hsa-miR-3529-3p, hsa-miR-3529-5p, hsa-miR-3609, hsa-miR-361-5p, hsa-miR-3611, hsa-miR-3613-3p, hsa-miR-3619-3p, hsa-miR-363-3p, hsa-miR-3652, hsa-miR-3659, hsa-miR-3662, hsa-miR-367-3p, hsa-miR-3689a-5p, hsa-miR-3689b-5p, hsa-miR-3689e, hsa-miR-3689f, hsa-miR-374a-5p, hsa-miR-374b-3p, hsa-miR-374c-3p,
hsa-miR-379-5p, hsa-miR-381-5p, hsa-miR-3913-5p, hsa-miR-3924, hsa-miR-3927-3p, hsa-miR-3942-3p, hsa-miR-3944-5p, hsa-miR-410-3p, hsa-miR-423-5p, hsa-miR-424-5p, hsa-miR-4260, hsa-miR-4280, hsa-miR-4284, hsa-miR-4289, hsa-miR-4310, hsa-miR-4325, hsa-miR-433-3p, hsa-miR-4330, hsa-miR-4430, hsa-miR-4445-5p, hsa-miR-4451, hsa-miR-4458, hsa-miR-4470, hsa-miR-4482-3p, hsa-miR-449a,
hsa-miR-449b-5p, hsa-miR-4500, hsa-miR-4505, hsa-miR-450a-1-3p, hsa-miR-450a-2-3p, hsa-miR-4524a-5p, hsa-miR-4524b-5p, hsa-miR-4530, hsa-miR-4649-3p, hsa-miR-4650-3p, hsa-miR-4651, hsa-miR-4659a-3p, hsa-miR-4659a-5p, hsa-miR-4659b-3p, hsa-miR-4659b-5p, hsa-miR-4661-3p, hsa-miR-4664-5p, hsa-miR-4668-5p, hsa-miR-4678, hsa-miR-4679, hsa-miR-4688, hsa-miR-4690-3p, hsa-miR-4701-3p, hsa-miR-4704-3p, hsa-miR-4708-3p,
hsa-miR-4709-3p, hsa-miR-4711-5p, hsa-miR-4712-5p, hsa-miR-4716-3p, hsa-miR-4761-5p, hsa-miR-4772-3p, hsa-miR-4776-3p, hsa-miR-4782-3p, hsa-miR-4802-3p, hsa-miR-4802-5p, hsa-miR-485-5p, hsa-miR-486-3p, hsa-miR-494-3p, hsa-miR-497-5p, hsa-miR-499a-3p, hsa-miR-499b-3p, hsa-miR-5002-5p, hsa-miR-5007-3p, hsa-miR-503-5p, hsa-miR-505-3p, hsa-miR-508-3p, hsa-miR-508-5p, hsa-miR-5094, hsa-miR-5100, hsa-miR-514a-3p,
hsa-miR-514b-3p, hsa-miR-524-5p, hsa-miR-542-3p, hsa-miR-543, hsa-miR-544b, hsa-miR-545-3p, hsa-miR-548aa, hsa-miR-548ac, hsa-miR-548ah-5p, hsa-miR-548ap-3p, hsa-miR-548as-3p, hsa-miR-548au-3p, hsa-miR-548b-3p, hsa-miR-548bb-3p, hsa-miR-548d-3p, hsa-miR-548h-3p, hsa-miR-548t-3p, hsa-miR-548z, hsa-miR-550b-2-5p, hsa-miR-5572, hsa-miR-5589-5p, hsa-miR-5590-5p, hsa-miR-5685, hsa-miR-5787, hsa-miR-607,
hsa-miR-6073, hsa-miR-6078, hsa-miR-608, hsa-miR-613, hsa-miR-6132, hsa-miR-615-3p, hsa-miR-622, hsa-miR-625-5p, hsa-miR-646, hsa-miR-6499-5p, hsa-miR-651-5p, hsa-miR-6510-5p, hsa-miR-6512-3p, hsa-miR-6513-5p, hsa-miR-6514-5p, hsa-miR-658, hsa-miR-661, hsa-miR-6720-5p, hsa-miR-6736-5p, hsa-miR-6737-5p, hsa-miR-6742-3p, hsa-miR-6743-5p, hsa-miR-6747-5p, hsa-miR-6755-5p, hsa-miR-6758-3p,
hsa-miR-6760-5p, hsa-miR-6766-3p, hsa-miR-6776-5p, hsa-miR-6794-5p, hsa-miR-6812-5p, hsa-miR-6819-5p, hsa-miR-6831-5p, hsa-miR-6836-5p, hsa-miR-6838-5p, hsa-miR-6842-3p, hsa-miR-6849-3p, hsa-miR-6850-3p, hsa-miR-6855-5p, hsa-miR-6873-3p, hsa-miR-6875-3p, hsa-miR-6884-5p, hsa-miR-6890-5p, hsa-miR-7-1-3p, hsa-miR-7-2-3p, hsa-miR-7-5p, hsa-miR-7112-3p, hsa-miR-7112-5p, hsa-miR-7157-5p, hsa-miR-7159-3p, hsa-miR-7162-3p,
hsa-miR-744-5p, hsa-miR-7515, hsa-miR-765, hsa-miR-766-3p, hsa-miR-770-5p, hsa-miR-7703, hsa-miR-876-3p, hsa-miR-887-3p, hsa-miR-887-5p, hsa-miR-889-5p, hsa-miR-891b, hsa-miR-9-3p, hsa-miR-9-5p, hsa-miR-92a-3p, hsa-miR-92b-3p, hsa-miR-942-5p, hsa-miR-98-5p
